MP_LIVER_HEMORRHAGE
Mus musculus, MSigDB 2026.2.Mm, Mammalian Phenotype Ontology

bleeding within the liver

Exact source: MP:0003888

Members (33):
Abcb4, Adcy9, Adm, Ccr2, Ctnnb1, Cxcl12, Faim, Fes, Fga, Fkbp1a, Gys1, Ifnar1, Ikbkb, Ikbkg, Krt18, Krt8, Lif, Lmf1, Map2k4, Mrtfb, Myh10, Nf1, Pilra, Prdx6, Ptk2,
Ramp2, Rb1cc1, Rpgrip1l, Tab2, Tbk1, Tdg, Tll1, Tnnt3
